# PH-BEACH domain

Organism: Homo sapiens
Source: Harmonizome dataset InterPro Predicted Protein Domain Annotations
Set type: protein domain
Association: protein-protein domain associations by sequence similarity to domain signatures
Measurement: association by computational motif search

Genes (8):
NBEAL1, NBEA, LYST, LRBA, NSMAF, WDFY4, WDFY3, NBEAL2

Link: https://www.ebi.ac.uk/interpro/entry/IPR023362
